Organism: Bos taurus
Source: Gene Ontology annotations
Aspect: biological process
Evidence codes: IEA electronic annotation; ISS sequence or structural similarity

Genes annotated directly (2):
- PARP1 (poly(ADP-ribose) polymerase 1): involved in, ISS
- PARP2 (poly(ADP-ribose) polymerase 2): involved in, IEA

GO term: DNA ADP-ribosylation
The covalent attachment of an ADP-ribosyl group to a residue in double-stranded DNA.
Identifier: GO:0030592
Parent terms: is a DNA modification
